# MDM2 (MDM2 proto-oncogene)

Organism: Homo sapiens
Source: ChIP-Atlas target genes
Method: ChIP-seq peaks within 1 kb of the transcription start site, averaged over public experiments; at most 1,000 genes are listed

Genes ranked by mean peak score (113):
WDR74, SIRT4, POLDIP3, MTRNR2L2, MTRNR2L8, RGPD2, RGPD1, C12orf57, MDM2, H1-2, FLOT1, TIA1, MAOA, FBXO31, SACM1L, KNL1, TTI2, PARP2, H3C2, PRMT5, KMT2A, ILF2, AFDN, HEXIM1, SNX16,
SCAP, RAB11A, AFF4, ZFP36L1, TMEM259, H2BC21, H2AC21, H2AC20, UBB, TMSB4Y, SDF2L1, DCT, PITPNA, DUSP1, DCP1B, PMAIP1, EXD2, HSPA6, H3C15, H3C14, MED16, H4C15, H4C14, HNRNPA2B1, CBX3,
MRPL40, LUC7L2, HIRA, FMC1-LUC7L2, FMC1, B4GAT1, SRSF2, MFSD11, POLR3E, H4C1, H3C1, SRSF7, HSP90AA1, PPP6R3, RPS29, H4C11, DNAJB4, SMG8, INTS1, GADD45A, H4C8, CITED2, H4C3, H1-4, APPBP2,
PRDX1, CPSF1, UBE2S, RPL3, SENP1, PFKM, ID1, ADAMTS1, ANG, ZCWPW1, MEPCE, CYP4F11, POLG, NCOA7, PPP1R16A, ZMAT3, H4C12, INTS6, H2BC11, H2AC11, RHOB, H2BC5, ADM, KMT5B, LGR6,
SMARCD2, TRAPPC14, FUS, CALM2, AEN, DDX60L, IER3, PLK3, CAND2, SDC4, NFYC, SLFN11, GTSF1
